Gene list: ugt1a9
Species: Homo sapiens
Database: Harmonizome dataset GeneRIF Biological Term Annotations
Description: UDP glucuronosyltransferase 1 family, polypeptide A9. This gene encodes a UDP-glucuronosyltransferase, an enzyme of the glucuronidation pathway that transforms small lipophilic molecules, such as steroids, bilirubin, hormones, and drugs, into water-soluble, excretable metabolites. This gene is part of a complex locus that encodes several UDP-glucuronosyltransferases. The locus includes thirteen unique alternate first exons followed by four common exons. Four of the alternate first exons are considered pseudogenes. Each of the remaining nine 5' exons may be spliced to the four common exons, resulting in nine proteins with different N-termini and identical C-termini. Each first exon encodes the substrate binding site, and is regulated by its own promoter. The enzyme encoded by this gene is active on phenols. [provided by RefSeq, Jul 2008] (NCBI Entrez Gene Database, 54600)
Set type: biological term
Association: gene-biological term associations from literature-supported statements describing functions of genes
Measurement: association by literature curation

Genes (11):
- ABCC2 (ATP binding cassette subfamily C member 2)
- HNF1A (HNF1 homeobox A)
- HNF4A (hepatocyte nuclear factor 4 alpha)
- UGT1A1 (UDP glucuronosyltransferase family 1 member A1)
- UGT1A10 (UDP glucuronosyltransferase family 1 member A10)
- UGT1A6 (UDP glucuronosyltransferase family 1 member A6)
- UGT1A7 (UDP glucuronosyltransferase family 1 member A7)
- UGT1A8 (UDP glucuronosyltransferase family 1 member A8)
- UGT1A9 (UDP glucuronosyltransferase family 1 member A9)
- UGT2B15 (UDP glucuronosyltransferase family 2 member B15)
- UGT2B7 (UDP glucuronosyltransferase family 2 member B7)
